intracellular signal transduction (GO:0035556)
Drosophila melanogaster, FlyEnrichr library GO Biological Process GeneRIF

Set type: genes linked to the term through PubMed papers that mention both

Genes (10):
- 192347
- Adgf-A (Adenosine deaminase-related growth factor A)
- Apc2 (Adenomatous polyposis coli 2)
- Atf3 (Activating transcription factor 3)
- brat (brain tumor)
- hpo (hippo)
- Piezo (piezo)
- POSH (Plenty of SH3s)
- wg (wingless)
- yki (yorkie)
